Organism: Danio rerio
Source: Gene Ontology annotations
Aspect: molecular function
Evidence codes: IBA biological aspect of ancestor; IEA electronic annotation; ISS sequence or structural similarity

Genes annotated directly (1):
- acsf2 (acyl-CoA synthetase family member 2): enables, IEA; ISS; IBA

GO term: medium-chain fatty acid-CoA ligase activity
Catalysis of the reaction: a medium-chain fatty acid + ATP + CoA = a medium-chain fatty acyl-CoA + AMP + diphosphate. A medium-chain fatty acid has an aliphatic tail containing 6 to 12 carbons.
Identifier: GO:0031956
Synonyms: medium-chain fatty-acid-CoA ligase activity; medium-chain-fatty-acid-CoA ligase activity
Parent terms: is a fatty acid-CoA ligase activity
